Relations of Homo sapiens CTTN in curated interaction databases, through Pathway Commons (part 1 of 2)

CTTN interacts with AAGAB (IntAct) [PMID 28877994]; AAK1 (IntAct) [PMID 28877994]; AAR2 (BioGRID) [PMID 28515276]; AASDHPPT (IntAct) [PMID 28877994]; ABI1 (BioGRID) [PMID 22939629, 35271311]; ABL1 (BioGRID) [PMID 35831314]; ABL2 (IntAct) [PMID 21257711]; ABLIM1 (IntAct) [PMID 28877994]; ACAA1 (IntAct) [PMID 28877994]; ACAT1 (IntAct) [PMID 28877994]; ACD (IntAct/BioGRID) [PMID 21044950]; ACLY (IntAct/BioGRID) [PMID 28877994, 35831314]; ACTA1 (HPRD) [PMID 7680654]; ACTB (IntAct/BioGRID) [PMID 26496610, 34079125, 35271311]; ACTC1 (IntAct/BioGRID) [PMID 28877994, 30890647, 35271311]; ACTG1 (IntAct/BioGRID) [PMID 11231575, 28877994]; ACTL8 (IntAct) [PMID 28877994]; ACTN1 (IntAct) [PMID 28877994]; ACTN4 (IntAct/BioGRID) [PMID 28877994, 35271311]; ACTR1A (IntAct) [PMID 28877994]; ACTR2 (IntAct/BioGRID/HPRD) [PMID 11018051, 12176354, 12732638, 26496610, 28877994, 35271311]; ACTR3 (IntAct/BioGRID/HPRD) [PMID 11018051, 11231575, 12176354, 12176742, 12732638, 28877994 and 3 more]; ADA (IntAct) [PMID 28877994]; ADD1 (IntAct) [PMID 28877994]; ADD3 (IntAct) [PMID 28877994].
CTTN interacts with ADRM1 (IntAct) [PMID 28877994]; AGO2 (IntAct) [PMID 28877994]; AHCY (IntAct) [PMID 28877994]; AHNAK (IntAct/BioGRID) [PMID 28877994, 35831314]; AHSA1 (IntAct) [PMID 28877994]; AIF1L (BioGRID) [PMID 35271311]; AIMP1 (IntAct) [PMID 28877994]; AIMP2 (IntAct) [PMID 28877994]; AKAP9 (BioGRID) [PMID 35831314]; AKT1 (BioGRID) [PMID 35831314]; ALDOA (IntAct) [PMID 28877994]; ALPG (IntAct) [PMID 28877994]; ALPI (IntAct) [PMID 28877994]; AMOT (BioGRID) [PMID 24981860, 35271311]; ANKRD54 (BioGRID) [PMID 33961781]; ANKZF1 (HPRD) [PMID 16169070]; ANXA2 (IntAct) [PMID 28877994]; ANXA7 (IntAct) [PMID 28877994]; AP1B1 (IntAct) [PMID 28877994]; AP1G1 (IntAct) [PMID 28877994]; AP1M1 (IntAct) [PMID 28877994]; AP1M2 (IntAct) [PMID 28877994]; AP2A1 (IntAct) [PMID 28877994]; AP2A2 (IntAct) [PMID 28877994]; AP2B1 (IntAct) [PMID 28877994].
CTTN interacts with AP2M1 (IntAct) [PMID 28877994]; APEH (BioGRID) [PMID 22863883]; APEX1 (BioGRID) [PMID 28986522]; APOBEC3F (IntAct) [PMID 28877994]; APOE (IntAct) [PMID 28877994]; ARFGAP1 (IntAct) [PMID 28877994]; ARHGAP1 (BioGRID) [PMID 35831314]; ARHGAP17 (BioGRID/HPRD) [PMID 11431473]; ARHGAP24 (BioGRID) [PMID 36168627]; ARHGAP35 (BioGRID) [PMID 31623230]; ARHGAP8 (BIND/HPRD) [PMID 15064355]; ARNT (BioGRID) [PMID 27684187]; ARPC1A (IntAct/BioGRID) [PMID 28877994, 35271311]; ARPC1B (IntAct/BioGRID) [PMID 28877994, 35271311]; ARPC2 (IntAct/BioGRID) [PMID 11018051, 28877994, 35271311]; ARPC3 (BioGRID) [PMID 11018051, 35271311]; ARPC4 (BioGRID) [PMID 11018051, 35271311]; ARPC5 (BioGRID) [PMID 35271311]; ARPC5L (BioGRID) [PMID 35271311]; ARRB1 (IntAct/BioGRID) [PMID 17620599]; ARRB2 (IntAct/BioGRID) [PMID 17620599, 25241761]; ASAP1 (BIND/IntAct/BioGRID) [PMID 12672817, 15719014, 16636290, 17255943, 17893324, 35831314]; ASF1A (BioGRID) [PMID 35271311]; ASH2L (IntAct) [PMID 28877994]; ATF2 (IntAct/BioGRID) [PMID 22304920].
CTTN interacts with ATG7 (BioGRID) [PMID 22863883]; ATM (BioGRID) [PMID 30562756]; ATP1A1 (IntAct) [PMID 28877994]; ATP1B3 (IntAct) [PMID 28877994]; ATP6AP1 (IntAct) [PMID 28877994]; ATP6V0A1 (IntAct) [PMID 28877994]; ATP6V0D1 (IntAct) [PMID 28877994]; ATP6V1A (IntAct) [PMID 28877994]; ATP6V1C1 (IntAct/BioGRID) [PMID 22863883, 28877994]; ATXN2L (IntAct/BioGRID) [PMID 24981860, 28877994]; AURKA (IntAct) [PMID 28877994]; AXL (BioGRID) [PMID 35022314]; BAG5 (IntAct) [PMID 28877994]; BAP1 (BioGRID) [PMID 35446349]; BASP1 (IntAct) [PMID 28877994]; BCAR1 (IntAct) [PMID 28007913]; BICD1 (BioGRID) [PMID 28718761]; BICD2 (BioGRID) [PMID 28718761]; BIN1 (IntAct) [PMID 28877994]; BIRC3 (BioGRID) [PMID 30948266]; BMI1 (IntAct) [PMID 34316702]; BMP2K (IntAct) [PMID 28877994]; BOD1L1 (IntAct) [PMID 28877994]; BRCA2 (BioGRID) [PMID 35271311]; BRD4 (BioGRID) [PMID 32416067].
CTTN interacts with BST2 (IntAct) [PMID 28877994]; BTRC (BioGRID) [PMID 22514278]; BUB3 (IntAct) [PMID 28877994]; BZW1 (IntAct) [PMID 28877994]; C10orf88 (IntAct) [PMID 28877994]; C1QBP (IntAct) [PMID 28877994]; C1orf198 (IntAct) [PMID 28877994]; C1orf35 (IntAct/BioGRID) [PMID 24981860, 28877994]; CA2 (BioGRID) [PMID 24981860]; CABIN1 (BioGRID) [PMID 35271311]; CADM1 (IntAct) [PMID 28877994]; CALCOCO1 (IntAct) [PMID 28877994]; CALCOCO2 (IntAct) [PMID 28877994]; CALD1 (IntAct/BioGRID) [PMID 28877994, 35271311]; CALM1 (BioGRID) [PMID 35271311]; CALM2 (BioGRID) [PMID 35271311]; CALM3 (BioGRID) [PMID 35271311]; CALR (IntAct) [PMID 28877994]; CAMK2G (BioGRID) [PMID 35271311]; CAPRIN1 (IntAct) [PMID 28877994]; CAPZA1 (IntAct/BioGRID) [PMID 28877994, 35271311]; CAPZA2 (IntAct/BioGRID) [PMID 26496610, 28877994, 35271311]; CAPZB (BioGRID) [PMID 35271311]; CASK (IntAct) [PMID 28877994]; CASP3 (IntAct/BioGRID) [PMID 11689006, 25241761].
CTTN interacts with CBL (BioGRID) [PMID 27903975]; CBLC (BioGRID) [PMID 36043996]; CBLL1 (BioGRID) [PMID 22252131]; CBX4 (BioGRID) [PMID 24981860]; CCAR2 (IntAct) [PMID 28877994]; CCL2 (IntAct) [PMID 26490115]; CCNF (BioGRID) [PMID 36114006]; CCNT1 (IntAct/BioGRID) [PMID 24981860]; CCNT2 (BioGRID) [PMID 24981860]; CCNY (IntAct) [PMID 28877994]; CCT3 (IntAct) [PMID 28877994]; CCT5 (IntAct) [PMID 28877994]; CCT6A (IntAct) [PMID 28877994]; CCT8 (IntAct) [PMID 28877994]; CD2AP (IntAct/BioGRID) [PMID 12672817, 28877994]; CD55 (IntAct) [PMID 28877994]; CDC37 (IntAct/BioGRID) [PMID 16611982, 24189400, 25036637]; CDCA3 (IntAct) [PMID 28877994]; CDH1 (IntAct/BioGRID) [PMID 25468996, 28877994]; CDK9 (BioGRID) [PMID 24981860, 26209609]; CEBPA (IntAct) [PMID 28877994]; CFL1 (IntAct/BioGRID) [PMID 28877994, 35271311]; CFL2 (BioGRID) [PMID 35271311]; CFTR (IntAct) [PMID 29924966, 36012204]; CGN (IntAct) [PMID 28877994].
CTTN interacts with CHD3 (BioGRID/HPRD) [PMID 16169070]; CHMP4B (IntAct/BioGRID) [PMID 28877994, 31586073]; CHMP4C (BioGRID) [PMID 31586073]; CHORDC1 (IntAct) [PMID 28877994]; CIAO1 (IntAct) [PMID 28877994]; CIAPIN1 (IntAct) [PMID 28877994]; CKAP4 (IntAct) [PMID 28877994]; CKAP5 (BioGRID) [PMID 35831314]; CKB (IntAct) [PMID 28877994]; CLDND1 (IntAct) [PMID 28877994]; CLINT1 (IntAct) [PMID 28877994]; CLNS1A (IntAct) [PMID 28877994]; CLTA (IntAct) [PMID 28877994]; CLTB (IntAct) [PMID 28877994]; CLTC (IntAct) [PMID 28877994]; CLU (IntAct) [PMID 28877994]; CMAS (IntAct) [PMID 28877994]; CNN2 (IntAct) [PMID 28877994]; CNN3 (IntAct) [PMID 28877994]; CNOT1 (BioGRID) [PMID 35271311]; CNOT10 (BioGRID) [PMID 35271311]; CNOT3 (BioGRID) [PMID 35271311]; CNP (IntAct) [PMID 28877994]; CNTN4 (IntAct) [PMID 28877994]; COBL (IntAct) [PMID 28877994].
CTTN interacts with COBLL1 (IntAct) [PMID 28877994]; COPG1 (IntAct) [PMID 28877994]; COPS3 (IntAct) [PMID 28877994]; COPS4 (IntAct) [PMID 28877994]; COPS5 (BioGRID) [PMID 31950832]; COPS7A (BioGRID) [PMID 26344197]; CORO1B (IntAct/BioGRID) [PMID 22939629, 28877994]; CORO1C (IntAct/BioGRID) [PMID 28877994, 35271311]; CPNE1 (IntAct) [PMID 28877994]; CPSF3 (IntAct) [PMID 28877994]; CPSF6 (BioGRID) [PMID 24981860]; CPSF7 (BioGRID) [PMID 24981860, 34133714]; CRACD (IntAct) [PMID 28877994]; CRB2 (BioGRID) [PMID 11439336]; CRKL (IntAct) [PMID 28877994]; CSNK1A1 (IntAct) [PMID 28877994]; CSNK1D (IntAct/BioGRID) [PMID 24981860, 28877994]; CSNK1E (BioGRID) [PMID 24981860]; CSNK1G3 (IntAct) [PMID 28877994]; CSNK2A1 (IntAct) [PMID 28877994]; CTBP1 (IntAct) [PMID 31041561]; CTNNA1 (IntAct/BioGRID) [PMID 22863883, 28877994]; CTNNB1 (IntAct) [PMID 28877994]; CTNND1 (IntAct/DIP/BioGRID/HPRD) [PMID 12835311, 17576929, 28877994]; CTNND2 (HPRD) [PMID 12835311].
CTTN interacts with CTTNBP2 (BioGRID/HPRD) [PMID 9813110, 35271311]; CTTNBP2NL (BioGRID) [PMID 35271311]; CUL3 (IntAct/BioGRID) [PMID 21145461]; CXADR (IntAct) [PMID 28877994]; CXXC1 (IntAct) [PMID 28877994]; DAB2 (IntAct) [PMID 28877994]; DAPK1 (IntAct/BioGRID) [PMID 32707033]; DBN1 (IntAct/BioGRID) [PMID 26496610, 28877994, 35271311]; DCAF13 (BioGRID) [PMID 24981860]; DCAF15 (BioGRID) [PMID 31452512]; DCAF7 (IntAct) [PMID 28877994]; DCP1A (IntAct) [PMID 28877994]; DCP1B (IntAct) [PMID 28877994]; DCUN1D3 (IntAct) [PMID 28877994]; DDX1 (IntAct) [PMID 28877994]; DDX17 (IntAct) [PMID 28877994]; DDX20 (IntAct) [PMID 28877994]; DDX21 (IntAct) [PMID 28877994]; DDX3X (IntAct) [PMID 28877994]; DDX41 (IntAct) [PMID 28877994]; DDX42 (IntAct/BioGRID) [PMID 24981860, 28877994]; DDX5 (IntAct) [PMID 28877994]; DDX56 (BioGRID) [PMID 24981860]; DDX6 (IntAct/BioGRID) [PMID 24981860, 28877994]; DENND1A (IntAct) [PMID 28877994].
CTTN interacts with DHCR7 (IntAct) [PMID 28877994]; DHPS (IntAct) [PMID 28877994]; DHX15 (IntAct) [PMID 28877994]; DICER1 (IntAct) [PMID 28877994]; DLG1 (IntAct) [PMID 28877994]; DLG5 (BioGRID) [PMID 35271311]; DLST (IntAct) [PMID 28877994]; DNAJA1 (IntAct) [PMID 28877994]; DNAJA2 (IntAct) [PMID 28877994]; DNAJA3 (IntAct) [PMID 28877994]; DNAJB1 (IntAct) [PMID 28877994]; DNAJB11 (IntAct) [PMID 28877994]; DNAJB12 (IntAct) [PMID 28877994]; DNAJB2 (IntAct) [PMID 28877994]; DNM1 (HPRD) [PMID 12419186]; DNM2 (BIND/IntAct/BioGRID/HPRD) [PMID 12419186, 15696170, 16636290]; DNMBP (IntAct) [PMID 28877994]; DPP4 (IntAct) [PMID 28877994]; DRG1 (IntAct) [PMID 28877994]; DSG2 (IntAct) [PMID 28877994]; DSP (IntAct) [PMID 28877994]; DUSP28 (BioGRID) [PMID 28675297]; ECT2 (BioGRID) [PMID 31586073]; EDC3 (IntAct) [PMID 28877994]; EDC4 (IntAct) [PMID 28877994].
CTTN interacts with EEF1A1 (IntAct/BioGRID) [PMID 28877994, 35831314]; EEF1D (IntAct) [PMID 28877994]; EEF1G (IntAct) [PMID 28877994]; EEF2 (IntAct) [PMID 28877994]; EFHD1 (BioGRID) [PMID 35271311]; EGFR (IntAct/BioGRID) [PMID 24658140, 24797263, 25402006, 31980649]; EGLN3 (IntAct/BioGRID) [PMID 26972000]; EHD1 (IntAct) [PMID 28877994]; EIF2S1 (IntAct) [PMID 28877994]; EIF3A (IntAct) [PMID 28877994]; EIF3B (IntAct) [PMID 28877994]; EIF3D (IntAct) [PMID 28877994]; EIF3G (IntAct) [PMID 28877994]; EIF3H (IntAct/BioGRID) [PMID 28877994, 32269044]; EIF3I (IntAct) [PMID 28877994]; EIF3J (IntAct) [PMID 28877994]; EIF3M (IntAct) [PMID 28877994]; EIF4A1 (IntAct) [PMID 28877994]; EIF4A3 (IntAct) [PMID 28877994]; EIF4B (IntAct) [PMID 28877994]; EIF4ENIF1 (IntAct) [PMID 28877994]; EIF5A (BioGRID) [PMID 24981860]; ELAVL1 (IntAct/BioGRID) [PMID 19322201, 28877994]; ELOA (BioGRID) [PMID 24981860]; EMD (IntAct) [PMID 28877994].
CTTN interacts with EML4 (IntAct) [PMID 28877994]; EMP2 (IntAct) [PMID 28877994]; ENG (IntAct) [PMID 31540324]; EP300 (BioGRID) [PMID 18850005]; EPB41L1 (IntAct) [PMID 28877994]; EPB41L2 (IntAct/BioGRID) [PMID 24981860, 28877994]; EPB41L5 (IntAct) [PMID 28877994]; EPCAM (IntAct) [PMID 28877994]; EPN1 (IntAct) [PMID 28877994]; EPN3 (IntAct) [PMID 28877994]; EPRS1 (IntAct) [PMID 28877994]; EPS15 (IntAct) [PMID 28877994]; EPS15L1 (IntAct) [PMID 28877994]; EPS8L2 (IntAct) [PMID 28877994]; EPSTI1 (IntAct) [PMID 28877994]; ERAL1 (IntAct) [PMID 28877994]; ERLIN1 (IntAct) [PMID 28877994]; ERLIN2 (IntAct) [PMID 28877994]; ERP44 (IntAct) [PMID 28877994]; ESR1 (BioGRID) [PMID 33731348]; ESR2 (IntAct) [PMID 21182203]; EWSR1 (BioGRID) [PMID 24999758]; EXOC8 (IntAct) [PMID 24344185]; EXOSC7 (IntAct) [PMID 28877994]; EXOSC8 (IntAct) [PMID 28877994].
CTTN interacts with EZR (IntAct) [PMID 28877994]; FAF1 (BioGRID) [PMID 28443643]; FAM221A (IntAct) [PMID 28877994]; FAM76B (BioGRID) [PMID 24981860]; FAM98A (BioGRID) [PMID 24981860]; FARP1 (IntAct) [PMID 28877994]; FASN (IntAct) [PMID 28877994]; FBXO22 (IntAct) [PMID 28877994]; FCHO2 (IntAct) [PMID 28877994]; FDFT1 (IntAct) [PMID 28877994]; FECH (BioGRID) [PMID 33961781]; FER (BioGRID/HPRD) [PMID 9722593, 35831314]; FGD1 (HPRD) [PMID 12913069]; FH (IntAct) [PMID 28877994]; FIP1L1 (BioGRID) [PMID 24981860]; FLII (IntAct) [PMID 28877994]; FLNA (IntAct/BioGRID) [PMID 26496610, 28877994, 35271311, 35831314]; FLNB (BioGRID) [PMID 35271311, 35831314]; FLOT1 (IntAct) [PMID 28877994]; FLOT2 (IntAct) [PMID 28877994]; FMNL2 (IntAct) [PMID 28877994]; FMR1 (IntAct) [PMID 28877994]; FN3K (IntAct) [PMID 28877994]; FOCAD (BioGRID) [PMID 35271311]; FOLR1 (IntAct) [PMID 28877994].
CTTN interacts with FOXO1 (BioGRID) [PMID 36964488]; FUS (IntAct) [PMID 28877994]; FXR1 (IntAct) [PMID 28877994]; G3BP1 (IntAct) [PMID 28877994]; G3BP2 (IntAct) [PMID 28877994]; GAK (IntAct) [PMID 28877994]; GANAB (IntAct) [PMID 28877994]; GAPDH (IntAct) [PMID 28877994]; GARS1 (BioGRID) [PMID 22863883]; GART (BioGRID) [PMID 35831314]; GBF1 (BioGRID) [PMID 31519766]; GDI2 (IntAct) [PMID 28877994]; GEMIN2 (IntAct) [PMID 28877994]; GEMIN4 (IntAct) [PMID 28877994]; GEMIN5 (IntAct) [PMID 28877994]; GEMIN8 (IntAct) [PMID 28877994]; GGH (IntAct) [PMID 28877994]; GIPC1 (IntAct) [PMID 28877994]; GJA1 (IntAct) [PMID 28877994]; GLDC (IntAct/BioGRID) [PMID 28877994, 34244482]; GLG1 (IntAct) [PMID 28877994]; GLRX3 (IntAct) [PMID 28877994]; GLUD1 (BioGRID) [PMID 24981860]; GNA11 (IntAct) [PMID 28877994]; GNA13 (IntAct/BioGRID) [PMID 28877994, 35831314].
CTTN interacts with GNAI2 (IntAct) [PMID 28877994]; GNAI3 (IntAct) [PMID 28877994]; GNAQ (IntAct) [PMID 28877994]; GNAS (IntAct) [PMID 28877994]; GNB1 (IntAct) [PMID 28877994]; GNB2 (IntAct) [PMID 28877994]; GNPDA1 (IntAct) [PMID 28877994]; GPC1 (IntAct/BioGRID) [PMID 27576135, 28877994]; GPC3 (IntAct) [PMID 28877994]; GPRC5A (IntAct) [PMID 28877994]; GPRC5C (IntAct) [PMID 28877994]; GRB2 (IntAct/BioGRID/HPRD) [PMID 11439336, 12577067, 19380743, 21706016]; GSK3B (BioGRID) [PMID 30711629]; GSN (IntAct/BioGRID) [PMID 28877994, 35271311]; GSPT1 (BioGRID) [PMID 22863883]; GSPT2 (BioGRID) [PMID 22863883]; GTF2I (IntAct) [PMID 28877994]; GTSE1 (BioGRID) [PMID 34133714]; GULP1 (IntAct) [PMID 28877994]; H1-10 (BioGRID) [PMID 35271311]; H1-2 (IntAct) [PMID 28877994]; H1-5 (IntAct) [PMID 28877994]; H2BC5 (BioGRID) [PMID 35271311]; HADHA (IntAct) [PMID 28877994]; HADHB (IntAct) [PMID 28877994].
CTTN interacts with HAX1 (HPRD) [PMID 15159385]; HCFC1 (IntAct) [PMID 28877994]; HDAC6 (IntAct/BioGRID) [PMID 17643370, 21220424, 21847094, 33961781, 35676659]; HDLBP (IntAct) [PMID 28877994]; HELZ (IntAct) [PMID 28877994]; HEXIM1 (IntAct/BioGRID) [PMID 24981860, 26344197]; HIP1 (IntAct) [PMID 28877994]; HIRA (BioGRID) [PMID 35271311]; HLA-A (IntAct) [PMID 28877994]; HMGB1 (IntAct/BioGRID) [PMID 29721183]; HNRNPA0 (IntAct) [PMID 28877994]; HNRNPA1 (IntAct) [PMID 28877994]; HNRNPA2B1 (IntAct) [PMID 28877994]; HNRNPA3 (IntAct) [PMID 28877994]; HNRNPAB (IntAct) [PMID 28877994]; HNRNPC (IntAct) [PMID 28877994]; HNRNPD (IntAct) [PMID 28877994]; HNRNPDL (IntAct) [PMID 28877994]; HNRNPF (IntAct) [PMID 28877994]; HNRNPH1 (BioGRID) [PMID 26760575, 35831314]; HNRNPH3 (IntAct) [PMID 28877994]; HNRNPK (IntAct) [PMID 28877994]; HNRNPL (IntAct/BioGRID) [PMID 28877994, 35831314]; HNRNPM (IntAct) [PMID 28877994]; HOXA5 (BioGRID) [PMID 24981860].
CTTN interacts with HSD17B4 (IntAct) [PMID 28877994]; HSDL2 (IntAct) [PMID 28877994]; HSP90AA1 (IntAct) [PMID 28877994]; HSP90AB1 (IntAct) [PMID 28877994]; HSP90B1 (IntAct) [PMID 28877994]; HSPA1A (IntAct/BioGRID) [PMID 28877994, 32687490]; HSPA1B (IntAct/BioGRID) [PMID 28877994, 32687490]; HSPA5 (IntAct/BioGRID) [PMID 28877994, 36042349]; HSPA7 (BioGRID) [PMID 32687490]; HSPA8 (IntAct/BioGRID) [PMID 28877994, 32687490]; HSPA9 (IntAct/BioGRID) [PMID 28877994, 35831314]; HSPBP1 (IntAct) [PMID 28877994]; HSPD1 (IntAct) [PMID 28877994]; HSPH1 (IntAct) [PMID 28877994]; HYCC1 (IntAct) [PMID 28877994]; IARS1 (IntAct) [PMID 28877994]; IDE (BioGRID) [PMID 22863883]; IDH1 (IntAct) [PMID 28877994]; IGF2BP1 (IntAct) [PMID 28877994]; IGF2BP2 (IntAct) [PMID 28877994]; IGF2BP3 (IntAct) [PMID 28877994]; ILF2 (IntAct) [PMID 28877994]; INPP5A (IntAct) [PMID 28877994]; IQGAP1 (IntAct/BioGRID) [PMID 26496610, 28877994]; ITFG1 (BioGRID) [PMID 25437307].
CTTN interacts with ITM2B (IntAct) [PMID 28877994]; ITPRID2 (BioGRID) [PMID 35271311]; ITSN1 (BIND) [PMID 15719014]; JUP (IntAct) [PMID 28877994]; KBTBD4 (BioGRID) [PMID 33417871]; KCNA2 (BioGRID/HPRD) [PMID 12151401, 17959782]; KCNA3 (BioGRID) [PMID 25739456]; KCTD3 (IntAct) [PMID 28877994]; KDM4C (IntAct/BioGRID) [PMID 24981860]; KEAP1 (BioGRID) [PMID 26602019]; KHDRBS1 (IntAct) [PMID 28877994]; KHSRP (IntAct) [PMID 28877994]; KIAA1671 (BioGRID) [PMID 35271311]; KIF14 (BioGRID) [PMID 31586073]; KIF20A (BioGRID) [PMID 31586073]; KIF5B (IntAct) [PMID 28877994]; KIFC3 (IntAct/BioGRID) [PMID 26496610]; KIN (IntAct) [PMID 28877994]; KPNA1 (IntAct) [PMID 28877994]; KPNA3 (IntAct) [PMID 28877994]; KPNB1 (IntAct) [PMID 28877994]; L1TD1 (IntAct) [PMID 25702638]; LACTB (IntAct) [PMID 28877994]; LAD1 (IntAct) [PMID 28877994]; LARP1 (IntAct) [PMID 28877994].
CTTN interacts with LASP1 (IntAct) [PMID 28877994]; LDHA (IntAct) [PMID 28877994]; LDHB (IntAct) [PMID 28877994]; LGALS8 (IntAct) [PMID 28877994]; LIMA1 (IntAct) [PMID 28877994]; LIMCH1 (IntAct) [PMID 28877994]; LIN7A (BioGRID) [PMID 35271311]; LMNA (IntAct/BioGRID) [PMID 22412018, 28877994]; LMNB1 (IntAct) [PMID 28877994]; LMO7 (IntAct) [PMID 28877994]; LOXL2 (BioGRID) [PMID 31409639]; LRPAP1 (IntAct/BioGRID) [PMID 24981860, 28877994]; LRPPRC (IntAct) [PMID 28877994]; LRRC59 (IntAct) [PMID 28877994]; LRRFIP2 (BioGRID) [PMID 35271311]; LRRK2 (IntAct) [PMID 31046837]; LSM11 (IntAct) [PMID 28877994]; LSM14A (IntAct) [PMID 28877994]; LUC7L2 (BioGRID) [PMID 34907164]; LUZP1 (IntAct/BioGRID) [PMID 28877994, 35271311]; LYAR (BioGRID) [PMID 24981860]; MAGEL2 (BioGRID) [PMID 34265304]; MALSU1 (IntAct) [PMID 28877994]; MAN2C1 (BioGRID) [PMID 33961781]; MAP2K3 (BioGRID) [PMID 36736316].